Organism: Homo sapiens
Source: Harmonizome dataset HMDB Metabolites of Enzymes
Set type: metabolite
Association: protein-metabolite associations by manual literature curation
Measurement: association by literature curation

Genes (108):
PRKCI, PRKCG, LIPG, PLCB1, SGMS1, PLCH1, VAV2, DAGLA, RASGRP1, CDC42BPA, ARHGEF2, PLPP3, CEL, UNC13C, LIPF, MOGAT3, PRKCE, PRKD1, UNC13B, ROCK2, KSR2, ARHGAP45, CDC42BPG, DGKK, PLCB2,
TNS2, DGKG, CHPT1, LIPE, ARAF, TRPC7, PNPLA2, PRKD3, PNPLA3, PNLIP, DGKH, STAC3, PLPP1, MOGAT1, CDS1, PRKCD, ROCK1, DGAT2, RASSF1, PLCH2, KSR1, RAF1, PRKCB, GAL3ST1, PNLIPRP1,
UNC13A, DGKD, PRKCA, PRKCZ, RASGRP4, PRKCQ, PLCG2, MOGAT2, DEF8, CDC42BPB, PRKD2, PLCZ1, RAPGEF2, PLPP2, CDIPT, PCYT1A, AKAP13, DGKE, CIT, LIPC, GMIP, RASGRP2, BRAF, PLEKHM3, PLCB4,
PNLIPRP3, SLC27A1, PLEKHM1, PLCD1, DGAT1, AWAT1, CDS2, ARHGAP29, AWAT2, SGMS2, DGKI, TRPC3, DAGLB, DGKA, ARHGEF28, PNPLA4, PLCG1, AGK, PLCD3, DGKB, DGAT2L6, PLCD4, LPL, PGS1, PNLIPRP2,
PLCB3, PLCE1, DGKQ, TRPC6, PRKCH, MYO9B, VAV3, PITPNM1

Set: DG(22:0/0:0/18:2n6)
Link: http://www.hmdb.ca/metabolites/HMDB56097
